Phenotype: abolished single-stranded DNA 5'-3' exodeoxyribonuclease activity
Species: Schizosaccharomyces pombe
Database: PomBase single-locus phenotype annotations
Description: A molecular function phenotype in which a single-stranded DNA 5'-3' exodeoxyribonuclease activity is absent.
Identifier: FYPO:0003071
Synonyms: single-stranded DNA 5'-3' exodeoxyribonuclease activity abolished
Parent terms: is a abolished catalytic activity; is a abnormal single-stranded DNA 5'-3' exodeoxyribonuclease activity

Genes whose perturbation gives this phenotype (1):
- dna2 (DNA replication endonuclease-helicase Dna2): dna2-E560A (amino_acid_mutation, Not assayed or wild type, Enzyme assay data) PMID:22682245
